Organism: Mus musculus
Source: Alliance of Genome Resources curated wild-type expression
Aspect: anatomical structure

Genes expressed here (1):
- Hoxc8 (homeobox C8): (TS20, immunohistochemistry) PMID:8790382

Structure: T5 rib pre-cartilage condensation
Identifier: EMAPA:19373
Parent terms: part of rib pre-cartilage condensation
